# TBP (TATA-box binding protein)

Organism: Homo sapiens
Source: ChEA3, ARCHS4 co-expression library
Content: the 300 genes whose expression follows the factor's most closely across public RNA-seq samples

Co-expressed genes (300):
CDC42BPB, NFE2L1, MINK1, GNB1, LSM12, MPRIP, MGAT4B, TAOK2, ZC3H7B, PSMA3, NUCB1, ATXN7L3, KIF1C, TLN1, PLXNB2, APP, MYH9, ARF3, DNAJC5, INPPL1, BLTP2, SBF1, UPF1, SUMO1, EIF4E,
CENPB, ADD1, ARHGAP35, PSMC6, ARHGEF11, CNOT12, SPTAN1, LAMP1, TBC1D9B, DYNLL2, MAPK1IP1L, NDST1, DNAJB2, HDLBP, PPP1R9B, DAB2IP, CASP2, GRINA, PIP5K1C, INF2, BTBD2, UBE2N, ATN1, CEP170B, ZFAND3,
SRP9, SKI, HAUS1, CIC, GANAB, CLSTN1, SDF4, ERGIC1, MYO1C, TLE5, AKT1, ATP1A1, CHMP4B, INTS1, PPP1R12C, NIBAN2, SH3BP5L, EEF1E1, ZNF664, MAPK8IP3, GPR107, PPP3R1, FAM168B, PTPA, MRPL39,
NOP9, EIF3M, TNRC18, CHPF2, CD81, PLEKHM2, CDC123, RRBP1, SRSF6, CALM3, LASP1, FLNA, RXRA, MOGS, TMEM259, FAM168A, HNRNPUL2, ZMIZ2, FASTKD2, LSM14B, UBXN2B, ILF2, BCL2L2, MTF2, MLLT1,
DCAF13, SNRNP40, CAPNS1, APH1A, PRKCSH, NACC1, RPL3P2, DVL1, HELLS, CD151, SCRIB, NEURL4, PAK1IP1, SNRNP70, NELFB, SMN1, TSPAN9, BAG6, CNOT9, EXOSC8, ADCY6, MAP7D1, TFE3, ACADVL, RAN,
LRP10, TOM1L2, FAM120A, ZBTB7B, MAD2L1, H2AZ1, TRIO, TRIM8, LAMB2, U2AF2, ISY1-RAB43, SEPTIN9, CHD3, BCCIP, ABR, RAB11FIP3, ZBTB4, SREBF2, LZTS2, GIPC1, HDGF, PACSIN2, PRRC2B, DYNC1H1, SEC16A,
LDHB, LRP1, ABRACL, ARHGEF12, TCP1, SKA1, SNRPA1, PRKACA, POLR1C, ACAP3, ZFP42, SCAF1, TIMP2, CXADR, HNRNPL, MORF4L1, STRN4, EHBP1L1, DIABLO, SGSM2, ANXA6, CRIPTO3, ZNF358, NBL1, EIF2S1,
MXD4, FBXL19, SRSF3, DLST, MEGF8, SNRPC, AEBP2, RNF34, NR6A1, GNB2, AGPAT3, RNF187, KDM5C, SDHD, RPS6KA4, KLF13, SRSF7, EXOSC7, MTSS2, FLII, ZER1, DNM2, SKP1, YWHAG, TAF9,
NCOR2, SLC12A4, ANKRD52, CNBP, ABHD17A, BAG4, ERF, ZNF284, PNPLA6, SUPT6H, ATP2A2, ACTN1, RAPGEF1, WDTC1, PRR12, OSTC, SSBP1, PSMB5, CUEDC1, PRRC2A, GNAI2, ITGB5, MFN2, NGDN, PKD1P1,
EXOSC3, NUP35, AHNAK, CSNK1G2, PSMA2, UBE2V2, MYO18A, SLC38A10, EEF2, ACTN4, SZRD1, PRDX3, VTA1, SCARB2, SH3GLB2, NAE1, MTPN, P4HB, GTF3C1, SPTBN1, GPC1, ECE1, ARHGEF17, NFIX, CLIP2,
ORC3, SORBS3, TXNL1, SFR1, CAPN1, PKD1, PTPRF, CTIF, BCAR1, ANXA11, SH3PXD2A, CENPK, MLEC, EPN1, PLEC, LENG8, ZCCHC10, BTF3L4, PCNX3, POLR2D, RAD23B, PSMA6, CSTF1, CLUH, SMG5,
MAP4, NOMO2, GIT1, TCF23, PLCB3, H6PD, SELENON, ANAPC15, RPP30, HNRNPUL2-BSCL2, MAFK, SAR1A, DGCR2, RSL1D1, PACS2, PBX2, ADAM15, CSRP1, EIF1AD, ANO6, ZNF865, PPP6R1, CANT1, NOP58, SEC61A1
